filopodium assembly (GO:0046847)
Rattus norvegicus, miEAA, GO Annotations indirect mature

microRNAs (1):
rno-miR-133a-5p
